Organism: Mus musculus
Source: Gene Ontology annotations
Aspect: biological process
Evidence codes: IBA biological aspect of ancestor; IGI genetic interaction; IMP mutant phenotype

Genes annotated directly (4):
- Nkiras1 (NFKB inhibitor interacting Ras-like protein 1): acts upstream of or within, IGI with Nkiras2 PMID:25220458 | involved in, IBA
- Nkiras2 (NFKB inhibitor interacting Ras-like protein 2): acts upstream of or within, IGI with Nkiras1 PMID:25220458 | involved in, IBA
- Ralgapa2 (Ral GTPase activating protein, alpha subunit 2 (catalytic)): acts upstream of or within, IMP PMID:21148297 | involved in, IBA
- Ralgapb (Ral GTPase activating protein, beta subunit (non-catalytic)): acts upstream of or within, IMP PMID:21148297 | involved in, IBA

GO term: Ral protein signal transduction
An intracellular signaling cassette in which a small monomeric GTPase of the RaI subfamily relays a signal.
Identifier: GO:0032484
Parent terms: is a small GTPase-mediated signal transduction
